GO term: optic nerve development
Species: Rattus norvegicus
Database: Gene Ontology annotations
Description: The process whose specific outcome is the progression of the optic nerve over time, from its formation to the mature structure. The sensory optic nerve originates from the bipolar cells of the retina and conducts visual information to the brainstem. The optic nerve exits the back of the eye in the orbit, enters the optic canal, and enters the central nervous system at the optic chiasm (crossing) where the nerve fibers become the optic tract just prior to entering the hindbrain.
Identifier: GO:0021554
Synonyms: cranial nerve 2 development; cranial nerve II development
Parent terms: is a cranial nerve development
Child terms with annotated genes: optic nerve morphogenesis (6); optic chiasma development (1)
Aspect: biological process
Evidence codes: IEA electronic annotation; IEP expression pattern; ISO sequence orthology

Genes annotated directly (19):
- Cacna1b (calcium voltage-gated channel subunit alpha1 B): involved in, IEP PMID:22473424
- Cacna1c (calcium voltage-gated channel subunit alpha1 C): involved in, IEP PMID:22473424
- Cacna1d (calcium voltage-gated channel subunit alpha1 D): involved in, IEP PMID:22473424
- Dcc (DCC netrin 1 receptor): involved in, IEP PMID:22473424
- Kcna1 (potassium voltage-gated channel subfamily A member 1): involved in, IEP PMID:22473424
- Kcna2 (potassium voltage-gated channel subfamily A member 2): involved in, IEP PMID:22473424; IEA
- Kcna3 (potassium voltage-gated channel subfamily A member 3): involved in, IEP PMID:22473424
- Kcnc1 (potassium voltage-gated channel subfamily C member 1): involved in, IEP PMID:22473424; IEA
- Kcnc2 (potassium voltage-gated channel subfamily C member 2): involved in, IEP PMID:22473424; IEA
- Kcnc3 (potassium voltage-gated channel subfamily C member 3): involved in, IEP PMID:22473424; IEA
- Kcnc4 (potassium voltage-gated channel subfamily C member 4): involved in, IEP PMID:22473424; IEA
- Kcnj10 (potassium inwardly-rectifying channel, subfamily J, member 10): involved in, IEP PMID:15198689
- Lpar1 (lysophosphatidic acid receptor 1): involved in, IEP PMID:12139919
- Nkx2-2 (NK2 homeobox 2): involved in, IEP PMID:15048854
- Pax2 (paired box 2): involved in, ISO
- Scn11a (sodium voltage-gated channel alpha subunit 11): involved in, IEP PMID:22473424
- Scn2a (sodium voltage-gated channel alpha subunit 2): involved in, IEP PMID:22473424
- Scn8a (sodium voltage-gated channel alpha subunit 8): involved in, IEP PMID:22473424
- Tmem126a (transmembrane protein 126A): involved in, IEA; ISO

Genes annotated directly: acts upstream of or within, ISO (7):
- Atoh7 (atonal bHLH transcription factor 7)
- Ext1 (exostosin glycosyltransferase 1)
- Nav2 (neuron navigator 2)
- Ndp (norrin cystine knot growth factor NDP)
- Rpl24 (ribosomal protein L24)
- Slc25a46 (solute carrier family 25, member 46)
- Slc38a8 (solute carrier family 38, member 8)

Further genes annotated to more specific terms (4):
Ephb2, Chrnb2, Gli3, Ephb1
